Organism: Homo sapiens
Source: Enrichr library DepMap WG CRISPR Screens Broad CellLines 2019
Set type: genes whose CRISPR knockout reduces the fitness of a cancer cell line
Resource: https://depmap.org/

Genes (355):
AAAS, ABCC6, ACACA, ACD, ACLY, ACTR5, AHCYL1, ALG8, AMBRA1, AMFR, ANKRD40, AP4S1, ARF6, ARHGAP11B, ARHGEF7, ARPC2, ASPM, ATIC, ATMIN, ATP5MC1, ATP5MG, B4GALT3, BATF2, BBLN, BOLA2,
BRAT1, BRD2, BRIP1, BRMS1, BRPF1, BTBD17, C16orf86, C17orf58, C2orf69, C3orf38, C8orf33, CA5A, CA7, CAND1, CARD10, CARS2, CBLN1, CCDC6, CCDC74B, CCDC78, CCNF, CCSAP, CD2BP2, CDC25B, CDK10,
CDK12, CDK13, CDK2AP2, CDK4, CENPP, CEP152, CERT1, CHKA, CHTF18, CHTOP, CLCC1, CLK2, CLPS, CMIP, CNEP1R1, COG7, COMMD5, COPRS, COPS9, COQ5, COQ6, COX11, COX19, CPAP, CPT1A,
CSNK2A1, CTBP2, CTDNEP1, CTRB2, CTU1, CUL7, CYP27B1, CYP4F11, DAXX, DCPS, DDX19B, DDX39B, DEPDC5, DERL2, DET1, DLG5, DLST, DOLPP1, DPH1, DPH2, DPH5, DROSHA, DYNC1LI1, DYNC1LI2, EED,
EGLN1, EIF3J, ELAVL1, ELMO2, ELOVL1, ENPP7, ENSA, EPC2, ESPN, EXT1, FAM120A2P, FAM229A, FANCE, FASN, FDX1, FGFR1, FOSL1, FOXA2, FOXN4, FZR1, GAB2, GABPB1, GAL, GANAB, GGNBP2,
GLRX3, GNB1, GNB2, GOLGA8N, GOT2, GPAT2, GPHRA, GPI, GTF2H2, GTF3C3, H2AC18, H2BC3, H3-3B, H3C11, HEATR3, HES7, HIKESHI, HLF, HNF1B, HNRNPCL1, HS6ST1, ICMT, IER3, IFNA13, IGSF3,
IHO1, ILK, INTS12, IPO5, IRF2BP2, ITGB3, KCNJ12, KCNK4, KCTD10, KIF18B, KIF2C, KIFC1, KLHL40, KMT2D, KPNA2, KRTAP4-6, LARP1, LCMT1, LCN1, LCN10, LENG1, LGALS3BP, LIG3, LIMS1, LIN52,
LIN54, LSM10, LTBP3, LUC7L2, LYPD2, MAD2L1BP, MARCHF5, MEAF6, MEN1, METTL23, MGAT1, MLH1, MLX, MMP17, MPHOSPH6, MT2A, MTCH2, MTF1, MXRA7, MYCBP, MYEOV, MYG1, NAGLU, NBPF15, NCOA4,
NDST1, NDUFA9, NDUFS8, NFATC2IP, NFE2L2, NISCH, NKX2-5, NME2, NPIPA5, NPIPB5, NSMCE4A, NT5C, NUFIP1, NUP50, ODR4, OGFOD1, OR4N2, OST4, OVCA2, P2RX7, P3H4, PALB2, PARN, PARP10, PDCL,
PDS5A, PEF1, PFDN4, PGLS, PIGS, PKD1, POLE3, PPL, PPP1CC, PPP1R14B, PPP6R3, PRAMEF17, PRAMEF5, PROCA1, PRP4K, PTMA, PTP4A2, PTPRU, PUM1, PYGM, PYURF, RAB10, RAB26, RAB7A, RAC3,
RBX1, RDM1, RELA, REXO2, RFWD3, RHEB, RHOA, RHOF, RHPN1, RSAD1, SAMD4B, SAP130, SCYL1, SET, SETX, SIMC1, SLC25A1, SLC35B2, SLC35G6, SLC39A10, SLC3A2, SMARCA5, SMG8, SMURF1, SOCS3,
SOS1, SPAG5, SPTSSA, SQSTM1, SREBF1, ST20, STK11, STN1, STT3B, STUB1, SUDS3, SYNCRIP, SYT12, SYT15, SZT2, TAF1A, TAF3, TAF6L, TBC1D28, TBC1D29P, TBL1XR1, TEAD3, TEAD4, TEFM, TEKT2,
TEPSIN, TFAP4, TLCD1, TM7SF2, TM9SF2, TMEM127, TMEM165, TMEM208, TMEM240, TMEM82, TMEM97, TNFRSF12A, TNFRSF8, TOX4, TP53BP1, TRAF4, TREML2, TRIM49C, TRIP6, TRIT1, TRMT10C, TRMT6, TRMT61A, TSLIG1, TTC14,
TUBA4A, TUBB4B, TUSC2, TVP23C, TWF1, TXNDC17, UBALD1, UBE2C, UBE2J2, UBE2S, UBE2Z, UCHL5, UMPS, UQCC1, USH1G, USP6, UVRAG, UXS1, VPS37C, WASHC2C, WASHC5, WRAP53, WWTR1, XYLT2, YAP1,
ZACN, ZBTB7A, ZC3H3, ZFP57, ZNHIT1

Gene list: SNU-886
